Organism: Caenorhabditis elegans
Source: WormEnrichr library GO Biological Process 2018
Set type: genes annotated to a Gene Ontology biological process

Genes (43):
AC3.5, anp-1, C02G6.2, C28F5.4, cblc-1, cpd-1, cpd-2, eef-1G, eelo-2, egl-21, ethe-1, F44E7.4, F49B2.6, gsr-1, gst-10, gst-4, gst-42, gst-43, gstk-1, gstk-2, hop-1, imp-1, imp-2, imp-3, ltah-1.1,
pam-1, R03G8.4, R03G8.6, sec-11, sel-12, spcs-1, spcs-2, spcs-3, T12E12.6, T16G12.1, Y38F2AR.12, Y42A5A.1, Y48E1C.2, Y53F4B.20, Y53G8B.1, Y67D8C.9, Y67H2A.7, Y70C5C.1

Gene list: peptide metabolic process (GO:0006518)
